Organism: Rattus norvegicus
Source: Gene Ontology annotations
Aspect: molecular function
Evidence codes: IBA biological aspect of ancestor

Genes annotated directly (2):
- Rbm41 (RNA binding motif protein 41): enables, IBA
- Rnpc3 (RNA-binding region (RNP1, RRM) containing 3): enables, IBA

GO term: U12 snRNA binding
Binding to a U12 small nuclear RNA (U12 snRNA).
Identifier: GO:0030626
Parent terms: is a snRNA binding
